ETFBKMT (Homo sapiens): relations recorded in curated interaction databases

ETFBKMT interacts with ACAD10 (BioGRID) [PMID 33961781]; ACSF3 (BioGRID) [PMID 33961781]; ADK (BioGRID) [PMID 33961781]; CCT3 (BioGRID) [PMID 23349634]; CCT6A (BioGRID) [PMID 23349634]; CCT8 (BioGRID) [PMID 23349634]; CLPX (IntAct/BioGRID) [PMID 26186194, 28514442]; CRAT (BioGRID) [PMID 33961781]; CYP24A1 (BioGRID) [PMID 33961781]; DARS2 (BioGRID) [PMID 33961781]; GLS (BioGRID) [PMID 26186194]; HSPA5 (BioGRID) [PMID 23349634]; HSPA8 (BioGRID) [PMID 23349634]; HSPD1 (IntAct/BioGRID) [PMID 23349634, 26186194, 28514442, 33961781]; LARS2 (BioGRID) [PMID 33961781]; NR2F6 (BioGRID) [PMID 33961781]; PISD (BioGRID) [PMID 33961781]; PPOX (BioGRID) [PMID 33961781]; PREPL (BioGRID) [PMID 33961781]; PRKN (BioGRID) [PMID 35256949]; SARDH (BioGRID) [PMID 33961781]; SELENOO (IntAct/BioGRID) [PMID 26186194, 28514442, 33961781]; SIRT5 (BioGRID) [PMID 33961781]; TMLHE (BioGRID) [PMID 33961781]; TRIM14 (BioGRID) [PMID 29053956].
ETFBKMT interacts with TUBB2A (BioGRID) [PMID 23349634]; TUBB4A (BioGRID) [PMID 23349634]; UBAP2L (BioGRID) [PMID 23349634].